Organism: Mus musculus
Source: miEAA, GO Annotations indirect mature

microRNAs (21):
mmu-miR-124-3p, mmu-miR-23a-3p, mmu-miR-27a-3p, mmu-miR-344d-3p, mmu-miR-344e-3p, mmu-miR-369-3p, mmu-miR-374b-5p, mmu-miR-3963, mmu-miR-410-3p, mmu-miR-466b-3p, mmu-miR-466c-3p, mmu-miR-466d-5p, mmu-miR-466i-5p, mmu-miR-466k, mmu-miR-466l-5p, mmu-miR-466p-3p, mmu-miR-467a-5p, mmu-miR-582-5p, mmu-miR-669h-5p, mmu-miR-692, mmu-miR-760-3p

microRNA set: sex differentiation (GO:0007548)
